GO term: lipid droplet disassembly
Species: Caenorhabditis elegans
Database: Gene Ontology annotations
Description: The disaggregation of a lipid particle into its constituent components.
Identifier: GO:1905691
Synonyms: adiposome disassembly; lipid body disassembly; lipid droplet reserve breakdown; lipid particle disassembly
Parent terms: is a lipid droplet organization; is a organelle disassembly
Aspect: biological process
Evidence codes: IMP mutant phenotype

Genes annotated directly (3):
- asm-3 (Putative sphingomyelin phosphodiesterase asm-3;Sphingomyelin phosphodiesterase): involved in, IMP (happens during WBls:0000003) PMID:26773047
- ccz-1 (Vacuolar fusion protein CCZ1 homolog): involved in, IMP (happens during WBls:0000003) PMID:26773047
- cpl-1 (Cathepsin L-like): involved in, IMP (happens during WBls:0000003) PMID:26773047
